Organism: Homo sapiens
Source: ChEA3 tissue library, other lower GI
Content: genes co-expressed with the factor in samples of this tissue

Co-expressed genes (300):
ZNF518A, ZNF550, OR2C3, DONSON, SLC30A5, RP11-496H1.1, VDAC1P8, AC007875.2, RP5-1173I20.1, MRPS31P4, ZNF23, CASP8AP2, SEPTIN14P19, SEC22B, ALG1L2, LRRC37A6P, OBI1, FAM91A1, AC009120.3, ZNF267, RP11-266K4.1, KLRA1P, CTD-2083E4.5, SMURF2, GNRHR,
ANKRD18DP, SMAD1, XX-CR54.1, MRPS31P5, STAT4, BEND3P1, SCAMP1, RCAN3, CTC-459F4.6, HAPSTR1, RP11-504P24.3, LRRC8B, LINC03124, ZNF512, RP11-815J4.6, PLGLB1, AC007326.1, FAR2P4, WEE2, C3orf38, ROCK1P1, ZFP90, TEX21P, FAM90A2P, TMC3,
MAL2, FAM91A3P, RP4-777O23.3, ZNF845, EIF2AK3, RP11-726G1.1, RPL23AP81, CTD-2649C14.1, GXYLT1P4, RP11-295P9.13, ALG10, YTHDF3, CEP164P1, RP11-611O2.3, AC098826.5, RP11-204M4.2, BMS1P1, PLGLB2, NDUFV2P1, PARG, SUGT1P1, ROCK1, MGAT2, CD96, GPN1,
RP11-159D12.5, PARGP1, AC068279.3, LRRC37BP1, RP11-335G20.7, RP11-553K23.2, OVOS2P, CC2D2B, ZNF137P, SUGT1P3, ZNF256, CR848007.2, ZNF322, RP1-152L7.5, WDR89, AC092835.2, MYO1H, ZNF883, SNX18P3, SMG1P6, RP11-1305N21.3, CSNK1G1, THUMPD3, LRRC7, TMEM128,
ZNF718, RP11-206L10.8, CTD-2331H12.8, ARK2N, TMSB4XP6, LL22NC03-80A10.6, LDHAL6FP, TPTE2, RP11-495P10.10, MYOT, CSNK1A1, RP11-481A20.10, ULK4P2, RP11-27I1.4, RP11-43F13.1, RPSAP41, IFT70A, GPR65, ADAM20P1, RRN3P2, CTD-2116N17.1, FAM231D, RP11-848G14.2, EAF1, TAS2R12P,
AC016582.2, KRTAP5-11, RP11-308D16.2, TSLP, RPL30P2, IFT70B, RAB28P5, BX004987.1, ARHGAP11B, RP5-901A4.4, RPL23AP17, FAM184B, RP11-453E17.3, OR2A20P, ZNF101P2, PPP1R2, ADCY10P1, ANKRD18EP, RP5-1021I20.4, RP11-1396O13.1, RP11-146B14.1, RP11-248C1.3, FBXL13, AKTIP, BEND3,
VXN, TMF1, NT5C1B, ZNF57, SMURF2P1, ANKRD18CP, ENPP7P8, RP11-348H3.4, TPTE2P6, CTD-2313N18.7, BMS1P2, KRT17P4, SMIM35, RP11-643G16.4, ZP3RP, RP11-497H16.7, DDIT4L, TRGV7, RAB40A, PRIM2, RP11-50E11.2, BCLAF3, CDH9, RFPL3S, METTL21EP,
RP11-702H23.2, RP11-15B24.5, NBPF1, RNF103, BP-2189O9.2, DEFB109A, AC010547.9, DUXAP9, ZNF705EP, ANKRD6, RP11-55J15.2, CD101, KIZ, UBE2L4, TEX12, OFCC1, CCDC150P1, AC007283.4, RP11-369J21.13, COCH, AC079781.7, AC144568.4, GLYATL1P1, CERS6, RNY4P13,
BMS1P22, POLR1HASP, TMEM62, RIOX1, ZC3H12B, CD99P1, GPR61, CDRT15, RP11-1023L17.1, CSNK1A1P1, GUSBP1, PRPF18, RP11-128B16.5, OOSP1, KCNJ10, FGF14, RP11-303G3.6, DEFB109D, CASP1P2, UBE2Q2P6, LRRC37A17P, BMS1, GS1-124K5.8, ANKRD20A17P, LDHAL6B,
SLC22A4, RP11-550I24.3, BP-21264C1.1, PRSS51, C1QTNF9, DGKK, MRPL35P2, NBPF3, CTD-2285G11.1, RP11-119D9.4, RP11-262H14.11, DCP1A, RPS21P4, AF011889.5, AP1B1P1, RP11-419C5.2, NPM1P26, IQCH, KDM4E, GAN, RP11-456N14.6, ZNF337, ZNF410, ESRRAP2, NR2E3,
CECR7, RP11-23J9.7, FUT4, PIP4P2, CTC-527H23.1, MKRN3, GNPNAT1, PGBD4P3, RP11-756A22.7, CYP4F30P, UPP2, LINC00431, NLRP3P1, AC011043.1, ZNF831, RP3-511B24.5, HCG27, CCDC196, RPL23AP30, AC004381.8, RP11-275F13.3, AC002429.5, ENPP7P4, RP11-166N6.3, ANKRD62P1,
CACNB2, STX6, RP11-83J16.3, UOX, U82670.9, C3orf80, PTPRQ, TCAF2P1, OR5BK1P, AP002884.2, RP11-382B18.5, RPS3AP46, RP11-231P20.5, SHQ1, BMS1P3, ANKEF1, NFATC3, OR56B4, PARP4P3, OR2A1, GOLGA8M, RP11-215A19.2, CPHL1P, RBBP4P2, DET1

Transcription factor: ZNF761 (zinc finger protein 761)
